Organism: Macaca mulatta
Source: Gene Ontology annotations
Aspect: biological process
Evidence codes: ISS sequence or structural similarity

Genes annotated directly (1):
- THY1 (Thy-1 cell surface antigen): involved in, ISS

GO term: positive regulation of GTPase activity
Any process that activates or increases the activity of a GTPase.
Identifier: GO:0043547
Synonyms: up regulation of GTPase activity; up-regulation of GTPase activity; upregulation of GTPase activity
Parent terms: is a regulation of GTPase activity; is a positive regulation of hydrolase activity
